Gene set: cul3-ring ubiquitin ligase complex
Species: Homo sapiens
Database: Harmonizome dataset GO Cellular Component Annotations
Description: A ubiquitin ligase complex in which a cullin from the Cul3 subfamily and a RING domain protein form the catalytic core; substrate specificity is conferred by a BTB-domain-containing protein. (Gene Ontology, GO_0031463)
Link: http://amigo.geneontology.org/amigo/term/GO:0031463
Set type: cellular component
Association: gene-cellular component associations from curated gene annotations
Measurement: association by literature curation

Genes (24):
- KLHL20 (kelch like family member 20)
- KCTD10 (potassium channel tetramerization domain containing 10)
- KLHL22 (kelch like family member 22)
- KCTD13 (potassium channel tetramerization domain containing 13)
- KEAP1 (kelch like ECH associated protein 1)
- GAN (gigaxonin)
- KLHL41 (kelch like family member 41)
- KLHL12 (kelch like family member 12)
- TNFAIP1 (TNF alpha induced protein 1)
- KLHL13 (kelch like family member 13)
- SPOPL (speckle type BTB/POZ protein like)
- KLHL21 (kelch like family member 21)
- RBX1 (ring-box 1)
- GLMN (glomulin)
- KLHL9 (kelch like family member 9)
- SPOP (speckle type BTB/POZ protein)
- CUL3 (cullin 3)
- ENC1 (ectodermal-neural cortex 1)
- KLHL8 (kelch like family member 8)
- KLHL42 (kelch like family member 42)
- KLHL25 (kelch like family member 25)
- KLHL3 (kelch like family member 3)
- KLHL7 (kelch like family member 7)
- KLHL2 (kelch like family member 2)
